microRNA set: NOCT
Species: Homo sapiens
Database: miEAA, miRTarBase mature

microRNAs (2):
hsa-let-7e-5p hsa-miR-296-3p
